Organism: Homo sapiens
Source: Enrichr library DisGeNET
Set type: genes associated with a disease
Resource: https://www.disgenet.org

Genes (106):
- ABCA6 (ATP binding cassette subfamily A member 6)
- ACE (angiotensin I converting enzyme)
- ASRGL1 (asparaginase and isoaspartyl peptidase 1)
- BCL2 (BCL2 apoptosis regulator)
- BMP6 (bone morphogenetic protein 6)
- CALCRL (calcitonin receptor like receptor)
- CASP8 (caspase 8)
- CCL17 (C-C motif chemokine ligand 17)
- CCL19 (C-C motif chemokine ligand 19)
- CCL2 (C-C motif chemokine ligand 2)
- CCL21 (C-C motif chemokine ligand 21)
- CCL27 (C-C motif chemokine ligand 27)
- CCR10 (C-C motif chemokine receptor 10)
- CCR2 (C-C motif chemokine receptor 2)
- CCR5 (C-C motif chemokine receptor 5)
- CD1A (CD1a molecule)
- CD1D (CD1d molecule)
- CD36 (CD36 molecule (CD36 blood group))
- CD3D (CD3 delta subunit of T-cell receptor complex)
- CD80 (CD80 molecule)
- CIDEC (cell death inducing DFFA like effector c)
- CISH (cytokine inducible SH2 containing protein)
- CNTN3 (contactin 3)
- CREM (cAMP responsive element modulator)
- CSF2 (colony stimulating factor 2)
- CTSC (cathepsin C)
- CXCL10 (C-X-C motif chemokine ligand 10)
- CXCL11 (C-X-C motif chemokine ligand 11)
- CXCL2 (C-X-C motif chemokine ligand 2)
- CXCR3 (C-X-C motif chemokine receptor 3)
- CYP1A1 (cytochrome P450 family 1 subfamily A member 1)
- EGFR (epidermal growth factor receptor)
- EMB (embigin)
- EPHB2 (EPH receptor B2)
- ETS2 (ETS proto-oncogene 2, transcription factor)
- F13A1 (coagulation factor XIII A chain)
- FCGR3B (Fc gamma receptor IIIb)
- FGL2 (fibrinogen like 2)
- FLG (filaggrin)
- FN1 (fibronectin 1)
- FYB1 (FYN binding protein 1)
- GRK2 (G protein-coupled receptor kinase 2)
- GRP (gastrin releasing peptide)
- GZMB (granzyme B)
- HSD11B1 (hydroxysteroid 11-beta dehydrogenase 1)
- ICAM1 (intercellular adhesion molecule 1)
- IFI30 (IFI30 lysosomal thiol reductase)
- IFNG (interferon gamma)
- IGSF6 (immunoglobulin superfamily member 6)
- IL10 (interleukin 10)
- IL16 (interleukin 16)
- IL17A (interleukin 17A)
- IL18 (interleukin 18)
- IL1A (interleukin 1 alpha)
- IL1B (interleukin 1 beta)
- IL1RN (interleukin 1 receptor antagonist)
- IL2 (interleukin 2)
- IL2RA (interleukin 2 receptor subunit alpha)
- IL32 (interleukin 32)
- IL4 (interleukin 4)
- IL5 (interleukin 5)
- IL9 (interleukin 9)
- IPCEF1 (interaction protein for cytohesin exchange factors 1)
- ITGAM (integrin subunit alpha M)
- KMO (kynurenine 3-monooxygenase)
- MAP3K5 (mitogen-activated protein kinase kinase kinase 5)
- MAPK1 (mitogen-activated protein kinase 1)
- MEOX1 (mesenchyme homeobox 1)
- MMP3 (matrix metallopeptidase 3)
- MMP9 (matrix metallopeptidase 9)
- MRC1 (mannose receptor C-type 1)
- MXD1 (MAX dimerization protein 1)
- NAMPT (nicotinamide phosphoribosyltransferase)
- NAT2 (N-acetyltransferase 2)
- NFE2L2 (NFE2 like bZIP transcription factor 2)
- NINJ1 (ninjurin 1)
- NUMA1 (nuclear mitotic apparatus protein 1)
- PCLAF (PCNA clamp associated factor)
- PHLDA1 (pleckstrin homology like domain family A member 1)
- PIM1 (Pim-1 proto-oncogene, serine/threonine kinase)
- PLAT (plasminogen activator, tissue type)
- POMC (proopiomelanocortin)
- PPARA (peroxisome proliferator activated receptor alpha)
- PPARG (peroxisome proliferator activated receptor gamma)
- PRDX4 (peroxiredoxin 4)
- PRF1 (perforin 1)
- QPCT (glutaminyl-peptide cyclotransferase)
- RAB32 (RAB32, member RAS oncogene family)
- RGS1 (regulator of G protein signaling 1)
- SAT1 (spermidine/spermine N1-acetyltransferase 1)
- SELE (selectin E)
- SLC2A3 (solute carrier family 2 member 3)
- SLC7A5 (solute carrier family 7 member 5)
- SOCS1 (suppressor of cytokine signaling 1)
- SOCS2 (suppressor of cytokine signaling 2)
- SOCS3 (suppressor of cytokine signaling 3)
- SPP1 (secreted phosphoprotein 1)
- ST6GAL1 (ST6 beta-galactoside alpha-2,6-sialyltransferase 1)
- STAC (SH3 and cysteine rich domain)
- SUCNR1 (succinate receptor 1)
- TLR7 (toll like receptor 7)
- TMSB10 (thymosin beta 10)
- TNF (tumor necrosis factor)
- TNFAIP6 (TNF alpha induced protein 6)
- UPP1 (uridine phosphorylase 1)
- VEGFA (vascular endothelial growth factor A)

Gene list: Dermatitis, Allergic Contact
